# histone dopaminyltransferase activity (GO:0120297)

Organism: Rattus norvegicus
Source: miEAA, GO Annotations indirect mature

microRNAs (2):
rno-miR-218a-5p, rno-miR-181a-5p
